# stromal cell

Organism: Homo sapiens
Source: Harmonizome dataset TISSUES Curated Tissue Protein Expression Evidence Scores
Set type: tissue
Association: protein-tissue associations by integrating evidence from manual literature curation
Measurement: association by literature curation

Connective tissue cells of an organ found in the loose connective tissue. These are most often associated with the uterine mucosa and the ovary as well as the hematopoietic system and elsewhere. (BRENDA Tissue and Enzyme Source Ontology, BTO_0002064)

Genes (9):
KIF18A, HMGN5, ZFYVE1, CAMK2N1, CHD9, ADSS1, IL15RA, CST9, TXNRD1
